ZNF326 (zinc finger protein 326)
Homo sapiens, ChEA3 tissue library, colon

Content: genes co-expressed with the factor in samples of this tissue

Co-expressed genes (300):
SHPRH, N4BP2L2, PPIP5K2, TRIM13, SMAD2, RP11-124L9.2, CNOT2, RANBP17, ARID1B, PIK3C3, TEX9, ZNF224, ODF2L, CBR4, INSYN2A, TBC1D32, PIAS2, RP11-749H20.3, RPAP2, MIPOL1, CCDC125, ORC4, CAPS2, FRK, EMSY,
COL6A6, FSIP2, PLEKHA5, ZBTB37, ZNF480, MAGI1, ZNF519, TYW5, POU5F2, SULT1B1, ZNF675, GYG2P1, EYS, GK5, MMS22L, PDE6A, UGGT2, MORC4, CCDC171, RABGAP1L, AL354822.1, ZNF280D, CTD-2179L22.1, S100PBP, CEP162,
ZNF814, GEN1, ZNF320, ZNF562, DCLRE1C, GRIN2B, KCNC4, SCYL3, PUS7L, HTN3, ZFP14, NME9, ASB3, RP11-1023L17.1, SPATA1, BRWD1, TMEM212, SREK1, FAM241A, MRTFB, DDHD1, ATP9B, MBD5, SCAPER, ZFAND4,
ZNF83, SPICE1, C1QL3, COL10A1, THAP6, TAS2R4, MON2, KCNB1, CLN5, NFX1, LRIG2, HERC4, RP11-99A14.1, MPV17L, KIAA0825, AC016549.1, CCDC66, PLEKHA1, ZSCAN30, DNAH6, CCDC14, CYSLTR1, AC000367.1, RP11-646I6.3, INTS6,
MDM4, AL023806.1, OLA1P3, KIAA1328, MRE11, TMEM161B, YAF2, CSPG4P12, FAM228B, RGS17, GOLGA2P5, NRDE2, XRCC2, DNAJC10, SPP2, ZNF234, CPLANE1, ALPK1, KLF8, ZBTB20, PFN1P2, MTND5P26, RP11-453N18.1, CFAP54, FTO,
PDZD9, INTU, FRA10AC1, ZNF100, ZNF493, ZNF225, TMC2, NEDD4, GPR22, ZNF670-ZNF695, ADGRV1, COL28A1, GULP1, ZNG1E, SCAND2P, SUPT20H, AGO3, MYSM1, PEX26, MAB21L3, ALG11, ATP8A2P2, ICE2, PRDM5, DMAC2L,
ZNF780B, TIGD1, SLCO6A1, CCNYL2, ZNF527, TMEM182, LCLAT1, DTWD1, AC069063.2, ABHD18, ALG10B, CEP43, TRMT9B, EFCAB6, FBXO22, CFLAR, MAPKAPK5, FSD1L, TMEM45A, TCTN1, DNAJC16, ALG13, VPS13B, PHC3, KRABD5,
GLIPR1L2, USH2A, LRCH3, ADAM32, NPHP3, RP4-814D15.1, SOD2, ZNF774, ARL17A, PTGR3, ZDHHC15, SLC16A7, SRD5A1, CYB5R5, C2CD3, MAPDA, ZNF621, ADAMTS16, SPATA6L, EFCAB3, SMG1, HTRA4, PAWR, ACOT11, CEP126,
RP11-15J10.8, KPNA5, SHC4, DNAH7, ZNF37BP, HTN1, TTC34, SPEF2, SZT2, TFDP2, ZNF765, DLEU1, HELB, ADAMTSL3, CSMD3, WDPCP, AC017081.1, AC017081.3, USP8, FBXL20, BAZ2B, ANKRD36B, SFT2D2, AC004813.1, LDHAL6CP,
ZNF37A, AC008072.1, LCORL, SFXN2, PGBD2, RP11-386I23.1, LINC02898, SRGAP1, FAM227A, NKTR, POC1B, ZNF791, STK33, PCDHA4, CCDC144A, AP4S1, PTGR2, ZNF808, KCNV1, PARP15, KYNU, PCNX4, SANBR, NEK5, THADA,
APOL4, ADGB, CCDC144BP, ASB18, RBM41, SSTR2, CCDC122, PPP5D1P, DST, DNAH14, MEIOC, DEFB122, ZNF445, DENND2C, UNC80, MAP3K13, RICTOR, ORC6, SCAF11, RP11-455G16.1, ARHGAP11B, MYORG, RP11-9J18.1, FGF13, RAD51AP1P1,
AC073333.1, KIN, CPAMD8, PDE4DIP, ZNF788P, ZNF780A, CHRM5, AC159540.14, METTL8, ARSG, C8orf44, CFAP69, AP002962.1, CHMP1B2P, AKR1B15, ZNF169, GCSAML, RP5-1000K24.2, VPS13A, REV3L, ZNF708, ASPA, DOCK7, CCDC169, GPR82
